Organism: Homo sapiens
Source: Gene Ontology annotations (part 9 of 12)
Aspect: cellular component
Further genes annotated only to more specific terms: 1052
Evidence codes: EXP inferred from experiment; HDA high-throughput direct assay; IBA biological aspect of ancestor; IC inferred by curator; IDA direct assay; IEA electronic annotation; IGI genetic interaction; IMP mutant phenotype; IPI physical interaction; ISO sequence orthology; ISS sequence or structural similarity; NAS non-traceable author statement; TAS traceable author statement

Genes annotated directly, continued:
- PRPF8: located in, IDA PMID:22720776; EXP PMID:26912367; EXP PMID:28076346; EXP PMID:28502770; 9 more
- NAIF1: is active in, IBA | located in, IDA PMID:16378748; IEA
- PRMT5: is active in, IBA | located in, NAS PMID:18404153; IDA PMID:21081503; EXP PMID:21917714; EXP PMID:22269951; 1 more
- CMTR2: is active in, IBA | located in, IDA PMID:21310715; IEA
- MAPKAP1: located in, EXP PMID:26263164; IDA PMID:26263164; IEA
- ADAT3: is active in, IBA | located in, IDA PMID:25916855; IEA
- DNMT1: is active in, IBA | located in, EXP PMID:12145218; HDA PMID:16791210; EXP PMID:24492612; TAS PMID:8940105; 1 more
- REC8: located in, TAS PMID:10207075; NAS PMID:32409525; ISS; IEA
- PTPN13 (protein tyrosine phosphatase non-receptor type 13): is active in, IBA | located in, IDA PMID:10826496; IDA PMID:11356191; IEA
- ALKBH3: located in, EXP PMID:12486230; EXP PMID:12594517; EXP PMID:17979886; EXP PMID:29144457; 1 more
- ERBB2 (erb-b2 receptor tyrosine kinase 2): located in, IDA PMID:16314522; IDA PMID:21555369; IEA
- VPS72: located in, TAS PMID:7702631; IEA
- ARL3: located in, IDA PMID:16525022; IEA
- FAM111B: is active in, IBA | located in, IDA PMID:36610347; IDA PMID:37342232
- FGFR2: located in, IDA (part of urothelial cell; part of ureter; part of urothelial cell; part of urinary bladder) PMID:16597614; IDA PMID:17471512
- HP1BP3: is active in, IBA | located in, IDA PMID:24830416; IEA
- CUX1: is active in, IBA | located in, EXP PMID:15099520; IDA PMID:15656993; IEA
- LRR1 (leucine rich repeat protein 1): located in, EXP PMID:34700328; IEA
- BCORL1: is active in, IBA | located in, EXP PMID:38342987; IEA
- WDR26: located in, IDA PMID:29911972; IEA
- DTX3: located in, IDA PMID:31854042; IEA
- CHFR: is active in, IBA | located in, IDA PMID:18172500
- KMT2C: located in, IDA PMID:17500065; EXP PMID:23508102; IEA
- UBA1: is active in, IBA | located in, IDA PMID:1376922; HDA (part of sperm) PMID:21630459; IDA PMID:22456334; IMP PMID:33108101; 3 more
- H1-2: is active in, IBA | located in, IDA PMID:21383955; IDA PMID:22720776; EXP PMID:38530350; IEA
- AIPL1: located in, TAS PMID:10615133; IDA PMID:12374762; IEA
- SMAD9: located in, TAS PMID:19018011; ISS (part of liver); IEA
- GRHL3: is active in, IBA | located in, IDA PMID:21081122; IEA
- FANCA: located in, IDA PMID:11726552; TAS PMID:9398857; IEA
- SRP14: located in, IDA PMID:22720776
- ZRANB1: is active in, IDA PMID:25752577; IBA | located in, IDA PMID:11463333; EXP PMID:18281465; IEA
- CHD1L: is active in, IBA | located in, IDA PMID:19661379; IEA
- LAGE3: located in, EXP PMID:27903914; IDA PMID:28805828; IEA
- DBP: is active in, IBA | located in, NAS PMID:23661758; IEA
- MAPKBP1: located in, EXP PMID:22700971; IEA
- LIN9: located in, NAS PMID:22391450; NAS PMID:23842645
- MIR214: located in, IDA (part of glomerular endothelial cell; part of endothelial cell of artery) PMID:24158985
- BRCA1: located in, IDA PMID:14636569; IDA PMID:17525340; IDA PMID:17643121; NAS PMID:18171670; 9 more | part of, IDA PMID:23855721
- DGKD: located in, TAS PMID:11309392
- ABL1: located in, IDA PMID:17626041; IDA PMID:17888034; TAS PMID:20841568; NAS PMID:8242749; 3 more
- USF2: is active in, IBA | located in, IDA PMID:15358760; IDA PMID:8576131; IEA
- MYBL1: is active in, IBA | located in, NAS PMID:8058310; ISS; IEA
- NXT1: located in, IDA PMID:25628361; IEA
- USP15: is active in, IBA | located in, IDA PMID:21947082; IDA PMID:24526689; IEA
- SLC25A5: located in, HDA (part of sperm) PMID:21630459
- RWDD3: located in, EXP PMID:17956732; IEA
- UHRF2 (ubiquitin like with PHD and ring finger domains 2): located in, IDA PMID:12176013; EXP PMID:23404503; EXP PMID:27129234; EXP PMID:27743347; 3 more
- PTPN23: located in, IDA PMID:21179510; IEA
- JPH2: located in, EXP PMID:30409805; IDA PMID:30409805; IEA
- ACIN1: located in, IDA PMID:10490026; IDA PMID:12665594; IEA
- GCK (glucokinase): located in, EXP PMID:10456334; EXP PMID:24187134; IEA
- MED30: located in, IDA PMID:10235267; IDA PMID:24882805; IEA
- RPP40: located in, NAS PMID:30454648; TAS PMID:9630247
- CCND1: is active in, IBA | located in, IDA PMID:11793365; IDA PMID:20399237; IDA PMID:29279382; EXP PMID:40307251; 2 more
- CCNE2: is active in, IBA | located in, EXP PMID:9840943; IEA
- IRF9: is active in, IBA | located in, TAS PMID:1630447; EXP PMID:30143481; IEA
- MAP3K7: located in, HDA (part of sperm) PMID:21630459
- PFKP: located in, HDA (part of sperm) PMID:21630459
- SQSTM1: located in, EXP PMID:10708586; IEA
- TEAD2: located in, NAS PMID:8702974; IEA
- EZH2: is active in, IBA | located in, EXP PMID:14532106; EXP PMID:15231737; IDA PMID:19144645; NAS PMID:29348366; 2 more
- RAD50: located in, EXP PMID:10783165; EXP PMID:15916964; NAS PMID:18171670; EXP PMID:26215093; 1 more
- RMI2: located in, NAS PMID:23543748; IEA
- ZKSCAN3: is active in, IBA | located in, IDA PMID:18940803; IDA PMID:23434374; IEA
- VCP: is active in, IBA | located in, IDA PMID:10855792; TAS PMID:16130169; HDA (part of sperm) PMID:21630459; EXP PMID:23042605; 2 more
- DUSP12: is active in, IBA | located in, IDA PMID:10446167; IEA
- H2BC13: is active in, IBA | located in, IDA PMID:16319397; HDA (part of sperm) PMID:21630459; IEA
- ANAPC4: located in, IDA PMID:18445686; IDA PMID:21241890; IEA
- CMAS (cytidine monophosphate N-acetylneuraminic acid synthetase): located in, IDA PMID:11602804; HDA (part of sperm) PMID:21630459; IEA
- CWF19L1: located in, IDA PMID:41422678; IEA
- TFDP1: is active in, IBA | located in, IDA PMID:1531329; NAS PMID:23842645; IDA PMID:9704927; ISS; 1 more
- DPY30: located in, IDA PMID:17500065; IDA PMID:19651892; IEA
- CIAO2B: located in, IDA PMID:20797633; IEA
- NCAPH: is active in, IEA | located in, IEA
- UPF3B: located in, EXP PMID:11113196; NAS PMID:11163187; IEA
- NR1H4: is active in, IBA | located in, EXP PMID:19864602; EXP PMID:23928191; IEA
- CSRNP2: is active in, IBA | located in, IDA PMID:19389623; IEA; ISS PMID:17726538
- SNRPD2: located in, EXP PMID:11991638; NAS PMID:21113136; EXP PMID:26912367; IDA PMID:28076346; 5 more
- STAT6: is active in, IDA PMID:7694370; IBA | located in, IMP PMID:36758835; IEA
- CCNA2: is active in, IBA | located in, IDA PMID:1312467; IDA PMID:16109376; EXP PMID:17698606; IEA
- TAF9: located in, IDA PMID:11564863; EXP PMID:23332750; EXP PMID:9674425; IEA
- H2BC12: is active in, IBA | located in, IDA PMID:16319397; HDA (part of sperm) PMID:21630459; IEA
- CTPS2: located in, IDA PMID:24503052; IEA
- FAM47E: located in, IDA PMID:33376131; IEA
- JMJD8: is active in, IBA | located in, IDA PMID:29133832
- UBR5: is active in, IDA PMID:37478846; IBA | located in, IDA PMID:12011095; IDA PMID:21118991; IDA PMID:28689657; IDA PMID:39721588; 1 more
- WDR62: located in, IDA PMID:20729831; EXP PMID:21496009; IEA
- CCNB1: is active in, IBA | located in, IDA PMID:11331587; IDA PMID:16109376; IDA PMID:20725088; IEA
- FLNA: located in, IDA PMID:15684392
- PIP4K2B: located in, EXP PMID:20583997; IDA PMID:30718367; IEA
- ZNF609: is active in, IBA | located in, IDA PMID:28344082; IEA
- SIN3B: located in, NAS PMID:28554894; ISS; IEA
- ZNF335: is active in, IBA | located in, EXP PMID:12215545; ISS; IEA
- ELP6: located in, IDA PMID:22645656; IEA
- PYCARD: is active in, IBA | located in, EXP PMID:19234215; EXP PMID:25847972; ISS; IEA
- CCS: located in, IDA PMID:9726962
- SKIL: is active in, IBA | located in, IDA PMID:14712482; IDA (part of epithelial cell) PMID:16109768; IDA PMID:17510063; IDA PMID:19538364; 1 more
- TRMT10A: is active in, IBA | located in, IDA PMID:24204302; IEA
- CMTR1: is active in, IBA | located in, IDA PMID:21310715; IEA
- MIR155HG: located in, IDA PMID:32671205; IEA
- SKP2: located in, EXP PMID:22770219; IEA
- CCER1: located in, EXP PMID:38081819; ISS; IEA
- NOTCH4: located in, TAS PMID:8681805; IEA
- NEK1: located in, IDA PMID:15604234; IEA
- LSM3: located in, TAS PMID:10369684; EXP PMID:10523320; EXP PMID:11991638; IDA PMID:26912367; 3 more
- BAX (BCL2 associated X, apoptosis regulator): located in, IDA PMID:12925958; IMP PMID:15102863; EXP PMID:36361894; IEA
- TAL1: is active in, IBA | located in, IDA PMID:19497860; IEA
- LEF1: located in, IDA PMID:17063141; IDA PMID:18579517; IDA PMID:18936100; IDA PMID:20123964; 3 more
- ELP4: located in, EXP PMID:11889558; IEA
- PDGFC: located in, EXP PMID:16443219; IEA
- ZNF212: is active in, IDA PMID:34815492; IBA | located in, IEA
- THOC7: located in, IDA PMID:12951069; IDA PMID:19059247; IEA
- TARBP1: located in, TAS PMID:8846792
- ESS2: located in, ISS; IEA; ISS PMID:8703114
- MVB12B: located in, IDA PMID:22232651
- ZNF540: is active in, IBA | located in, IDA PMID:16815308; IEA
- MEF2D (myocyte enhancer factor 2D): is active in, IBA | located in, IDA PMID:20590529; IEA
- CHCHD2: is active in, IBA | located in, IDA PMID:23303788; IEA
- ZFC3H1: is active in, IBA | located in, IDA PMID:27871484; NAS PMID:35048984; IEA
- ZNF639: located in, IDA PMID:14522885; IDA PMID:16182284; IEA
- NPHP4: located in, EXP PMID:22654112; IEA
- H2BC21: is active in, IBA | located in, IDA PMID:16319397; HDA (part of sperm) PMID:21630459; IEA
- RPS15: located in, NAS PMID:2159154; NAS PMID:2821540
- DNASE1L3: is active in, IBA | located in, EXP PMID:11141064; IDA PMID:23229555; IEA
- NME1: located in, EXP PMID:12628186; TAS PMID:16130169; IDA PMID:16313181; EXP PMID:16442775; 4 more
- PCGF2: located in, IDA PMID:21282530; IEA
- TCF3: located in, IDA PMID:10749989; IDA PMID:10775504; IDA PMID:12435739; IDA PMID:12493738; 4 more
- PRDM5: is active in, IBA | located in, IDA PMID:17636019; IEA
- USP31: located in, IDA PMID:16214042; IEA
- HPF1: is active in, IBA | located in, IDA; IDA PMID:27067600; IEA
- RNF4: is active in, IBA | located in, IDA PMID:12885770; IEA
- THAP11: located in, EXP PMID:37148549; EXP PMID:9853615; IEA
- DHX9: located in, IDA PMID:10198287; IDA PMID:10207077; IDA PMID:11687588; IDA (part of neuroblast (sensu Vertebrata)) PMID:15121898; 9 more
- RNF115: located in, EXP PMID:24852021; IEA
- SLC5A5: located in, IDA PMID:15961562
- LSM5: located in, TAS PMID:10369684; EXP PMID:10523320; IDA PMID:26912367; EXP PMID:28781166; 2 more
- ICE1: located in, EXP PMID:22195968; EXP PMID:23932780; IEA
- H2BC1: is active in, IBA | located in, HDA (part of sperm) PMID:21630459; ISS; IEA
- LAMA5: located in, HDA (part of sperm) PMID:21630459
- H3Y2: is active in, IBA | located in, EXP PMID:20819935; IEA
- MSMB: located in, TAS PMID:7566962
- APLF: is active in, IBA; IEA | located in, EXP PMID:17353262; IDA PMID:17396150; EXP PMID:17507382; IDA PMID:18172500; 3 more
- ARL4C (ARF like GTPase 4C): located in, TAS PMID:10462049
- JMJD6: is active in, IBA; ISS PMID:33443146 | located in, IDA PMID:14729065; IDA PMID:17534701; IMP PMID:21555454; IEA
- NOSIP: is active in, IBA | located in, IDA PMID:15548660; EXP PMID:16135813; IEA
- CDC14A: located in, EXP PMID:9367992; IEA
- MATR3: located in, IEA | is active in, IBA
- POLR2L: located in, EXP PMID:16809778; NAS PMID:23150253; IDA PMID:30190595; EXP PMID:33335104; 3 more
- ATRX: is active in, IBA | located in, TAS PMID:7874112; IEA
- DBF4: located in, NAS PMID:38865090; IEA
- DCP1A: located in, EXP PMID:11836524; EXP PMID:12417715; IEA
- MBLAC1 (metallo-beta-lactamase domain containing 1): located in, IDA PMID:30507380; IEA
- RMDN3: located in, EXP PMID:17361080; IEA
- BCCIP: is active in, IBA | located in, TAS PMID:10878006; EXP PMID:15713648; IEA
- GRHL1: is active in, IBA | located in, IDA PMID:18288204; IDA PMID:21081122; IDA PMID:35013237; IEA
- ZFPL1: located in, NAS PMID:9653652
- ZNF580: is active in, IBA | located in, IDA PMID:20382120; IDA PMID:21599657; IEA
- SMCR8: located in, EXP PMID:28195531; IEA
- ITCH: located in, EXP PMID:20858735; IEA
- LOXL3: located in, TAS PMID:16096638; IDA PMID:28065600; IEA
- TMEM190 (transmembrane protein 190): located in, HDA (part of sperm) PMID:21630459
- MTREX: located in, IDA PMID:16263084; IDA PMID:16782053; IDA PMID:21855801; NAS PMID:21855801; 2 more
- NKX2-5: is active in, IBA | located in, IDA PMID:10948187; IDA PMID:29899023; IDA PMID:9858576; IEA
- RFX6: is active in, IBA | located in, IDA PMID:25497100; ISS; IEA
- SMURF2: located in, NAS PMID:11163210; EXP PMID:12717440; IEA
- MBIP: located in, EXP PMID:10801814; IDA PMID:26705305; IEA
- POU2AF2: is active in, IBA | located in, IDA PMID:35576971; EXP PMID:36197978; IEA
- ZNF655: is active in, IBA | located in, IDA PMID:15558030; IEA
- LMX1B: is active in, IBA | located in, IDA PMID:10767331; IDA (part of dopaminergic neuron) PMID:24399192; IEA
- EYA2: is active in, IBA | located in, EXP PMID:10906137; EXP PMID:12500905; EXP PMID:19497856; IEA
- HDAC3: located in, TAS PMID:12711221; IDA PMID:18326024; IDA PMID:18347167; IDA PMID:21030595; 2 more
- CRAMP1: is active in, IBA | located in, EXP PMID:40516528; IEA
- WRN: is active in, IBA | located in, EXP PMID:17563354; EXP PMID:19652551; EXP PMID:23180761; IEA
- L3MBTL3 (L3MBTL histone methyl-lysine binding protein 3): is active in, IDA PMID:33980486; IBA | located in, IEA
- ADIRF: is active in, IBA | located in, IDA PMID:23239344; IEA
- MGA: is active in, IBA | located in, NAS PMID:10601024; IEA
- POLR3D: located in, EXP PMID:33335104; NAS PMID:33558764; IEA
- EED: located in, NAS PMID:29348366; NAS PMID:33514705; NAS PMID:35800061; NAS PMID:9584199; 1 more
- BRD8: located in, IDA PMID:25593309; IEA
- EXOSC4: located in, IDA PMID:17545563; IDA PMID:20531386; IEA
- TUB: located in, TAS PMID:11000483; IDA PMID:28154160; IEA
- WT1: is active in, IBA | located in, IDA PMID:14701728; EXP PMID:15520190; IDA PMID:15961562; IDA PMID:1662794; 4 more
- ORC2: located in, IDA (existence overlaps mitotic S phase) PMID:21383955; NAS PMID:32808929; TAS PMID:8808289; IEA
- ZNF25: is active in, IBA | located in, IDA PMID:27814695; IEA
- DNAJA3: located in, IDA PMID:11679576; IEA
- SAP30: located in, NAS PMID:28554894; IEA
- ARNT (aryl hydrocarbon receptor nuclear translocator): is active in, IC PMID:28602820; IBA | located in, IDA PMID:10085255; TAS PMID:1317062; IDA PMID:34521881; IDA PMID:8089148; 1 more
- FOXL2: is active in, IBA | located in, IDA PMID:12471206; IEA
- PIWIL4: is active in, IBA | located in, EXP PMID:25038252; IDA PMID:28025795; ISS; IEA
- CDKL5: is active in, IBA | located in, IDA PMID:16935860; IEA
- SULT2B1: located in, EXP PMID:16855051; EXP PMID:21855633; IEA
- HNRNPA1: located in, EXP PMID:17289661; IDA PMID:23935072; IDA PMID:27694260; EXP PMID:33360543; 1 more
- SNAPC5: located in, TAS PMID:9732265; IEA
- NPLOC4 (NPL4 homolog, ubiquitin recognition factor): located in, HDA (part of sperm) PMID:21630459; ISS; IEA
- HNRNPH2: located in, TAS PMID:7499401
- KIN: is active in, IBA | located in, EXP PMID:11880372; EXP PMID:12359749; EXP PMID:12754299; EXP PMID:12853634; 3 more
- TNPO2: is active in, IBA | located in, TAS PMID:9298975; IEA
- KAT2B: located in, TAS PMID:10891508; EXP PMID:20940255; IDA PMID:25593309; IDA PMID:27796307; 3 more
- OCRL: located in, IDA PMID:12915445
- ESRRB: is active in, IBA | located in, EXP PMID:18775884; IEA; ISS
- ACADM: located in, HDA (part of sperm) PMID:21630459
- SP1: is active in, IBA | located in, IDA PMID:12169688; IC PMID:3139301; IEA
- ABT1: located in, TAS PMID:10648625; IEA
- PAPSS1: is active in, IDA PMID:22242175 | located in, IDA PMID:10657990; IDA PMID:22242175
- SLU7: located in, EXP PMID:10197984; EXP PMID:15728250; IDA PMID:21122810; EXP PMID:28502770; 2 more
- TFAP2B (transcription factor AP-2 beta): is active in, IBA | located in, IC PMID:12169688; IDA PMID:20607706; IEA; ISS
- ZIC1: is active in, IBA | located in, IDA PMID:8542595; IEA
- RHOA: located in, EXP PMID:12551911; IEA
- MAGEA1: is active in, IBA | located in, IDA PMID:15316101; IEA
- SF3B6: located in, IDA PMID:27720643; IDA PMID:28541300; NAS PMID:30975767; NAS PMID:31744343; 1 more
- IPO4: is active in, IDA PMID:30177573; IBA | located in, EXP PMID:16207705; EXP PMID:17682055; IEA
- KDM6B: located in, IEA; ISS PMID:23856522
- RAD1 (RAD1 checkpoint DNA exonuclease): located in, EXP PMID:9716408; IEA
- AHCY: located in, EXP PMID:28647132; IEA
- PPP1R8: is active in, IBA | located in, TAS PMID:7499293; IEA
- TRIM32: located in, TAS PMID:7778269; ISS; IEA
- ECD (ecdysoneless cell cycle regulator): is active in, IBA | located in, EXP PMID:16849563; IDA PMID:19919181; EXP PMID:26711270; EXP PMID:33941617; 1 more
- DNAJC21: located in, EXP PMID:27346687; IEA
- UHMK1: is active in, IBA | located in, IDA PMID:12093740; IEA
- SMC5 (structural maintenance of chromosomes 5): is active in, IDA PMID:28095508; IBA | located in, IDA PMID:11408570; EXP PMID:25931565; EXP PMID:35914008; ISS; 1 more
- MRTFA: is active in, IBA | located in, IDA PMID:14970199; EXP PMID:19350017; IDA PMID:24440334; IEA
- TAF3: located in, EXP PMID:11438666; IDA PMID:15870280; EXP PMID:23332750; IEA
- KMT2D: located in, EXP PMID:23508102; NAS PMID:9247308; IEA
- TIPARP: is active in, IBA | located in, IDA PMID:23275542; IDA PMID:30373764; IEA
- EEF1A1: located in, IDA PMID:17177976; HDA (part of sperm) PMID:21630459; EXP PMID:8650580; IDA (part of foreskin fibroblast) PMID:8743958; 2 more
- GCDH (glutaryl-CoA dehydrogenase): located in, IDA PMID:37198486
- UBE2B (ubiquitin conjugating enzyme E2 B): located in, IDA PMID:18339854; ISS; IEA
- MED19: located in, IDA PMID:24882805; IEA
- MAGEE1: is active in, IBA | located in, IEA; ISS PMID:14623885
- USP18: is active in, IBA | located in, IDA; TAS PMID:10777664; EXP PMID:22170061; IEA
- NFATC4: is active in, IBA | located in, EXP PMID:11997522; IDA PMID:12370307; EXP PMID:17213202; EXP PMID:18347059; 3 more
- CREBZF: located in, IDA PMID:15705566; NAS PMID:23661758; IEA
- ADI1: is active in, IBA | located in, IDA PMID:11602742; IDA PMID:14718544; IEA
- RCC1: located in, EXP PMID:12194828; EXP PMID:16820410; IDA PMID:17435751; HDA (part of sperm) PMID:21630459; 2 more
- RNF6: is active in, IBA | located in, IDA PMID:19345326; IEA
- TUBB2A: located in, HDA (part of sperm) PMID:21630459
- NFU1 (NFU1 iron-sulfur cluster scaffold): located in, IDA PMID:12886008
- DUSP21: located in, IDA PMID:12408986; IEA
- APCS: located in, HDA (part of sperm) PMID:21630459
- PKM: is active in, IDA PMID:22901803; IDA PMID:24120661 | located in, IDA PMID:17308100; IDA PMID:18191611; HDA (part of sperm) PMID:21630459; EXP PMID:22056988; 7 more
- BMAL1: is active in, ISS (part of white adipocyte); IBA | located in, IDA PMID:23229515; IDA PMID:24005054; IEA
- ZNF438: is active in, IBA | located in, IDA PMID:17669267; IEA
- MTA3: located in, EXP PMID:12705869; IDA PMID:28977666; IDA PMID:33283408; IEA
- RPP30: located in, NAS PMID:30454648; TAS PMID:9630247
- PROX1: is active in, IBA | located in, IDA PMID:11850194; IDA PMID:15143342; IDA PMID:15205472; IDA PMID:19210544; 2 more
- LSM4: located in, EXP PMID:10523320; IDA PMID:26912367; EXP PMID:28781166; NAS PMID:30975767; 1 more
- MED29: located in, IDA PMID:24882805; IEA
- GCFC2: is active in, IBA | located in, IDA PMID:24304693; IEA
- RALBP1: located in, EXP PMID:22319010; IEA
- ROCK2: located in, IDA PMID:16574662; IEA
- RBBP7: is active in, IBA | located in, NAS PMID:14609955; HDA PMID:16791210; IDA PMID:20523938; IDA PMID:22720776; 8 more
- ALKBH6: is active in, IBA | located in, IDA PMID:17979886; IEA
- H3-7: is active in, IBA | located in, HDA (part of sperm) PMID:21630459; IEA
- NSD3: is active in, IBA | located in, IC PMID:16682010; IMP PMID:21555454; IEA
- CYGB: located in, IDA PMID:14660570; IEA
- BAG1: is active in, IBA | located in, IDA; HDA (part of sperm) PMID:21630459; IDA PMID:9679980; IEA
- TACC2 (transforming acidic coiled-coil containing protein 2): located in, EXP PMID:10749935; EXP PMID:14767476; IEA
- RAN: located in, EXP PMID:10679025; EXP PMID:12194828; EXP PMID:18617507; EXP PMID:1961752; 9 more
- CUL5: is active in, IDA PMID:38418882; IBA | located in, EXP PMID:35633597; IEA
- RPL17: located in, HDA (part of sperm) PMID:21630459
- PSME3IP1: is active in, IBA | located in, IDA; IDA PMID:29934401; IEA
- TRUB1 (TruB pseudouridine synthase family member 1): is active in, IMP PMID:33023933; IBA | located in, IDA PMID:28073919; IEA
- ASCC2: located in, IDA PMID:12077347; IDA PMID:26924529; EXP PMID:29144457; IDA PMID:29997253; 1 more
- HCLS1: located in, IDA PMID:23001182; ISS; IEA
- TERF2IP: located in, IDA PMID:17055345; IDA PMID:23178297; ISS; IEA
- RPL7: located in, HDA (part of sperm) PMID:21630459
- ANKRD49: located in, IC PMID:16131492; ISS; IEA
- PANK3: is active in, IBA | located in, IPI PMID:17631502
- MVP: is active in, IBA | located in, IDA (part of fibroblast) PMID:15133037; IDA PMID:16441665
- DST: located in, HDA (part of sperm) PMID:21630459; ISS; IEA
- CDK12: is active in, IBA | located in, EXP PMID:11683387; IEA
- TRA2B (transformer 2 beta homolog): located in, IDA (part of spermatocyte; part of spermatid) PMID:10749975; HDA PMID:16791210; HDA (part of sperm) PMID:21630459; IDA PMID:9546399; 1 more
- EXOSC6: located in, IDA PMID:20531386; IEA
- WNK1: is active in, IDA PMID:29196535 | located in, IEA
- APOBEC3B: is active in, IBA | located in, IDA PMID:16699599; IDA PMID:21835787; IEA
- FAM110C: located in, EXP PMID:17499476; EXP PMID:19698782; IEA
- BICRA: located in, IMP PMID:21555454; IEA
- DNTT: is active in, IBA | located in, IDA PMID:16371131; IEA
- GPKOW: located in, IDA PMID:21880142; IDA PMID:25296192; IEA
- GTF3C5: located in, IDA PMID:17409385; IEA
- RXRA: is active in, IBA | located in, EXP PMID:10874028; EXP PMID:11915042; EXP PMID:12145331; EXP PMID:15509776; 5 more
- PPM1H: located in, IDA PMID:22586611; IEA
- DNAJB6 (DnaJ heat shock protein family (Hsp40) member B6): is active in, IBA | located in, IDA; IDA PMID:10954706; IDA PMID:21231916; HDA (part of sperm) PMID:21630459; 1 more
- TXNRD1: located in, EXP PMID:15199063; IEA
- FBXO42 (F-box protein 42): is active in, IDA PMID:39134694 | located in, IEA
- USP17L24: is active in, IBA | located in, IDA PMID:17109758; IEA
- PAX6: is active in, IBA | located in, IDA PMID:17291498; ISS; IEA
- TRIM11: located in, EXP PMID:16904669; IEA
- FANK1: is active in, IBA | located in, IDA PMID:20978819; IDA PMID:27060496; IEA
- MBNL1: located in, IDA PMID:10970838; EXP PMID:11590133; EXP PMID:11929853; IDA PMID:15257297; 2 more
- STEEP1: located in, IDA PMID:29374277; IDA PMID:32690950; IEA
- MEGF8: located in, ISS (part of fibroblast); IEA
- RBM8A: located in, NAS PMID:11013075; NAS PMID:11030346; EXP PMID:19324961; NAS PMID:21289489; 3 more
- BCL2L12: is active in, IBA | located in, IDA PMID:20837658
- PTPN6: located in, IDA PMID:19838216; EXP PMID:37595871; IEA
- CIRSR: is active in, IBA | located in, IDA PMID:9874765
- TNNI2: located in, IDA PMID:18331830
- GJA1: located in, IDA PMID:30242148
- MAP3K20: located in, EXP PMID:15684425; IEA
- ERCC4: located in, IDA PMID:12571280; EXP PMID:19596235; IEA
- KLF7: is active in, IBA | located in, IDA PMID:9774444; IEA
- SOX18: is active in, IBA | located in, IDA (part of blood vessel endothelial cell) PMID:18065521; IEA
- RAD54L2: is active in, IBA | located in, EXP PMID:39028815; IEA
- PGK2 (phosphoglycerate kinase 2): located in, HDA (part of sperm) PMID:21630459
- NAA20: located in, IDA PMID:25732826; IEA
- PURA: is active in, ISS (part of cardiac muscle cell); IBA | located in, IDA PMID:9716182; IEA
- RANBP3: located in, IDA; IDA PMID:10567565; IDA PMID:18280241; EXP PMID:28760339; 2 more
- KAT5: located in, EXP PMID:11262386; EXP PMID:11416127; EXP PMID:12551922; NAS PMID:14966270; 8 more
- FOXN3: is active in, IBA | located in, IC PMID:16102918; IEA
- TRIM33: is active in, IBA | located in, IDA PMID:19135894; IDA PMID:25593309; IEA
- NSMCE2: is active in, IBA | located in, EXP PMID:18086888; IEA
- SMIM45: located in, IDA PMID:36593289; IEA
- ARRB1: is active in, IBA | located in, IDA PMID:16325578; IEA
- LHX3: is active in, IBA | located in, TAS PMID:10598593; IEA
- CBX5: located in, IDA PMID:19617346; IDA PMID:19783980; IDA PMID:28977666; IDA PMID:9636146; 1 more
- ATAD2: is active in, IBA | located in, IDA PMID:25593309; IEA
- NUDT5: is active in, IBA | located in, HDA (part of sperm) PMID:21630459; IDA PMID:27257257; IEA
- NDUFAF6: located in, IDA PMID:22019594; IEA
- HNRNPUL1 (heterogeneous nuclear ribonucleoprotein U like 1): is active in, IBA | located in, IDA PMID:11513728; TAS PMID:9733834; IEA
- PTTG1IP: is active in, IBA | located in, IDA PMID:10781616; IEA
- C0HM83: located in, IDA PMID:36127429; IEA
- PITX1: is active in, IBA | located in, IDA PMID:17984056; IEA
- STYX: located in, IDA PMID:23847209; IDA PMID:28007894; IEA
- DCPS: is active in, IBA | located in, IDA PMID:12871939; IDA PMID:18441014; IEA
- H3-4: is active in, IBA | located in, HDA (part of sperm) PMID:21630459; IEA
- PGBD5: is active in, IBA | located in, EXP PMID:24180413; ISS; IEA
- LYZL4: located in, HDA (part of sperm) PMID:21630459
- MAX: located in, NAS PMID:10597290; NAS PMID:10601024; IDA PMID:10723141; IDA PMID:15358760; 3 more
- STRN3: located in, IDA PMID:18434427
- EXOSC3: located in, IDA PMID:17545563; IDA PMID:20531386; IEA
- SCAI: is active in, IBA | located in, EXP PMID:19350017; IEA
- PTHLH: located in, EXP PMID:12852260; IEA
- CDC27: located in, IDA PMID:18445686; IDA PMID:21241890; IEA
- KLHL15: is active in, IBA | located in, IDA PMID:27561354; IEA
- SRSF4: located in, TAS PMID:8321209
- IGF2BP2: is active in, IBA | located in, IDA PMID:15618018; IEA
- CS: located in, HDA (part of sperm) PMID:21630459
- FOXE1: is active in, IBA | located in, IDA PMID:21177256; IDA PMID:9697705; IEA
- MXD4: is active in, IBA | located in, NAS PMID:10593926; NAS PMID:24384812; IEA
- ZMYM3 (zinc finger MYM-type containing 3): located in, IMP PMID:36586412; IEA
- SNRNP35: located in, IDA PMID:18559850; IEA
- S100A8: located in, HDA (part of sperm) PMID:21630459
- FBXO22 (F-box protein 22): located in, EXP PMID:37979583; EXP PMID:39223933; IEA
- EMX1 (empty spiracles homeobox 1): is active in, IBA | located in, IDA PMID:20887964; IEA
- PARK7: is active in, IBA | located in, IDA PMID:11477070; IDA PMID:12446870; IPI PMID:12612053; EXP PMID:12851414; 12 more
- NLRP2B: located in, IDA PMID:24871464; IEA
- PHF2: is active in, IBA | located in, TAS PMID:10051327
- CTSL: located in, EXP PMID:15099520; TAS PMID:21326229; IEA
- TAF1B: located in, NAS PMID:7801123
- PHF19: is active in, IBA | located in, EXP PMID:15563832; EXP PMID:31959557; NAS PMID:35800061; IEA
- KAT8: is active in, IDA PMID:28991411; IEA | located in, EXP PMID:10786633; IDA PMID:11742995; IDA PMID:16227571; EXP PMID:20018852; 3 more
- UBE2W: located in, EXP PMID:21229326; IEA
- SIRAL1: located in, IDA PMID:41249820
- SKIC3: located in, IDA PMID:16024656; IEA
- APOBEC3C: is active in, IBA | located in, IDA PMID:21835787; EXP PMID:22977230; IEA
- RFC5: is active in, IBA | located in, NAS PMID:38669181; NAS PMID:38871854; IEA
- ARRB2 (arrestin beta 2): located in, IDA PMID:16820410; IEA
- CDC40: located in, EXP PMID:28076346; EXP PMID:28502770; EXP PMID:29301961; EXP PMID:29360106; 3 more
- ZC3HC1: is active in, IBA | located in, IDA; EXP PMID:12748172; IEA
- RELA: is active in, IDA PMID:1493333; TAS PMID:37403426; IBA | located in, IDA PMID:15790681; EXP PMID:15799966; IDA PMID:17350185; IDA PMID:18045535; 15 more | part of, IDA PMID:22065573
- TMBIM6: located in, TAS PMID:8530040
- ZNF367: is active in, IBA | located in, IDA PMID:15344908; IEA
- ELF3: is active in, IBA | located in, EXP PMID:10391676; EXP PMID:15169914; EXP PMID:17060315; NAS PMID:9234700; 1 more
- SCRN1: located in, IDA PMID:10942595
- ANXA7: is active in, IBA | located in, IDA PMID:10672515; IEA
- MED16: located in, NAS PMID:10198638; IDA PMID:24882805; EXP PMID:40081376; IEA
- PCIF1: is active in, IBA | located in, EXP PMID:12565871; IDA PMID:18294453; IDA PMID:31279659; IEA
- PREPL: located in, EXP PMID:23485813; IEA
- ARK2N: located in, EXP PMID:31341047; IEA
- ZNF33A: is active in, IBA | located in, NAS PMID:8464732; IEA
- SMNDC1: is active in, IBA | located in, TAS PMID:9817934; IEA
- NRDE2: located in, IDA PMID:29902117; IEA
- POLR2G: located in, IDA PMID:30190595; IDA PMID:9852112; IEA
- HSBP1: is active in, IBA | located in, TAS PMID:9649501; IEA
- AFF1: located in, IDA PMID:41062835; IEA
- PINX1: located in, EXP PMID:27847364; IEA
- ATF6: is active in, IBA | located in, TAS PMID:10564271; IDA PMID:11163209; IDA (existence overlaps response to endoplasmic reticulum stress) PMID:11256944; EXP PMID:12782636; 4 more
- TH: located in, IDA PMID:21392500; ISS; IEA
- TNKS2: is active in, IBA | located in, IDA PMID:11739745; IEA
- ZNF501: located in, IDA PMID:29851555; IEA
- LMO7: located in, IDA PMID:17067998; TAS PMID:9826547
- IWS1: is active in, IBA; IEA | located in, IDA PMID:17234882; IEA
- CBX2: located in, EXP PMID:18927235; IDA PMID:21282530; IEA
- BCAS3: located in, IDA PMID:16617102; IDA PMID:17505058; IEA
- SLC25A11 (solute carrier family 25 member 11): located in, HDA (part of sperm) PMID:21630459
- BEND3: located in, EXP PMID:21914818; EXP PMID:25600804; IEA
- VRK3: is active in, IBA | located in, HDA (part of sperm) PMID:21630459; EXP PMID:27346674; EXP PMID:33067254; IEA
- NAA38: located in, IDA PMID:19398576; IEA
- SEC14L2: located in, NAS PMID:11444841; IEA
- PGAM2: located in, HDA (part of sperm) PMID:21630459; IEA
- NELFE: is active in, IDA PMID:11150502; IDA PMID:27256882 | located in, IDA PMID:12612062; EXP PMID:14701750; NAS PMID:2119325; IEA
- MCRIP2: is active in, IEA | located in, IDA PMID:26184334; IEA
- PIAS4: located in, IDA PMID:11248056; IDA PMID:16816390; NAS PMID:9724754; IEA

GO term: nucleus
A membrane-bounded organelle of eukaryotic cells in which chromosomes are housed and replicated. In most cells, the nucleus contains all of the cell's chromosomes except the organellar chromosomes, and is the site of RNA synthesis and processing. In some species, or in specialized cell types, RNA metabolism or DNA replication may be absent.
Identifier: GO:0005634
Synonyms: cell nucleus
Parent terms: is a intracellular membrane-bounded organelle
Child terms with annotated genes: nuclear envelope (464); nuclear microtubule (1); nuclear lumen (4327); nuclear inclusion body (12); germ cell nucleus (33); megasporocyte nucleus (2); pronucleus (16); nuclear protein-containing complex (1490)
